Organism: Homo sapiens
Source: Comparative Toxicogenomics Database

Marker or mechanism genes (60):
- TOR1A (torsin family 1 member A): PMID 29892016
- TCF7L2 (transcription factor 7 like 2): PMID 29892016
- BLTP3A (bridge-like lipid transfer protein family member 3A): PMID 29892016
- RN7SKP114 (RN7SK pseudogene 114): PMID 29892016
- ATM (ATM serine/threonine kinase): PMID 29892016
- CASP8 (caspase 8): PMID 29892016
- HOXB13 (homeobox B13): PMID 22236224
- CDCA7 (cell division cycle associated 7): PMID 29892016
- RNU6-491P (RNA, U6 small nuclear 491, pseudogene): PMID 29892016
- ARHGAP6 (Rho GTPase activating protein 6): PMID 29892016
- HLA-DOA (major histocompatibility complex, class II, DO alpha): PMID 29892016
- INCENP (inner centromere protein): PMID 29892016
- RNF43 (ring finger protein 43): PMID 29892016
- CDH1 (cadherin 1): PMID 14961571, 16189707
- TTC28 (tetratricopeptide repeat domain 28): PMID 29892016
- DNMT3B (DNA methyltransferase 3 beta): PMID 29892016
- RNU6-456P (RNA, U6 small nuclear 456, pseudogene): PMID 29892016
- CDKN1B (cyclin dependent kinase inhibitor 1B): PMID 29892016
- BCL2 (BCL2 apoptosis regulator): PMID 29892016
- MYO9B (myosin IXB): PMID 29892016
- B3GAT1 (beta-1,3-glucuronyltransferase 1): PMID 29892016
- FBRSL1 (fibrosin like 1): PMID 29892016
- TCF4 (transcription factor 4): PMID 29892016
- ITGB8 (integrin subunit beta 8): PMID 29892016
- COL23A1 (collagen type XXIII alpha 1 chain): PMID 29892016
- KDM2A (lysine demethylase 2A): PMID 29892016
- RFX7 (regulatory factor X7): PMID 29892016
- MEIS1-AS3 (MEIS1 antisense RNA 3): PMID 29892016
- KNL1 (kinetochore scaffold 1): PMID 29892016
- PKNOX2 (PBX/knotted 1 homeobox 2): PMID 29892016
- TSHZ1 (teashirt zinc finger homeobox 1): PMID 29892016
- MAP2K1 (mitogen-activated protein kinase kinase 1): PMID 29892016
- SUGCT (succinyl-CoA:glutarate-CoA transferase): PMID 29892016
- DENND4B (DENN domain containing 4B): PMID 29892016
- MAD1L1 (mitotic arrest deficient 1 like 1): PMID 29892016
- LINC03103 (long independently transcribed non-coding RNA 3103): PMID 29892016
- PPFIBP2 (PPFIB scaffold protein 2): PMID 29892016
- PAX9 (paired box 9): PMID 29892016
- ADGRG1 (adhesion G protein-coupled receptor G1): PMID 29892016
- MBD2 (methyl-CpG binding domain protein 2): PMID 29892016
- MMP14 (matrix metallopeptidase 14): PMID 29892016
- EMSY (EMSY transcriptional repressor, BRCA2 interacting): PMID 29892016
- MECOM (MDS1 and EVI1 complex locus): PMID 29892016
- BCL2L11 (BCL2 like 11): PMID 29892016
- POU2F2 (POU class 2 homeobox 2): PMID 29892016
- BCAS1 (brain enriched myelin associated protein 1): PMID 29892016
- MBNL1 (muscleblind like splicing regulator 1): PMID 29892016
- HAUS6 (HAUS augmin like complex subunit 6): PMID 29892016
- RNLS (renalase, FAD dependent amine oxidase): PMID 29892016
- OACYLP (O-acyltransferase like, pseudogene): PMID 29892016
- DOCK2 (dedicator of cytokinesis 2): PMID 29892016
- CHD3 (chromodomain helicase DNA binding protein 3): PMID 29892016
- MOB2 (MOB kinase activator 2): PMID 29892016
- RNASEL (ribonuclease L): OMIM 601518
- LARP4B (La ribonucleoprotein 4B): PMID 29892016
- ATAT1 (alpha tubulin acetyltransferase 1): PMID 29892016
- CHEK2 (checkpoint kinase 2): PMID 12533788
- RASSF3 (Ras association domain family member 3): PMID 29892016
- RNU6-148P (RNA, U6 small nuclear 148, pseudogene): PMID 29892016
- DUBR (DPPA2 upstream binding RNA): PMID 29892016

Disease: Prostate cancer, familial
Identifier: MESH:C537243
